intracellular monoatomic anion homeostasis
Arabidopsis thaliana, Gene Ontology annotations

A homeostatic process involved in the maintenance of a steady state level of monoatomic anions within a cell. Monatomic anions (also called simple anions) are anions consisting of exactly one atom.

Identifier: GO:0030002
Synonyms: cellular monoatomic anion homeostasis
Parent terms: is a intracellular monoatomic ion homeostasis; is a monoatomic anion homeostasis
Child terms with annotated genes: intracellular chloride ion homeostasis (1)
Aspect: biological process
Evidence codes: IMP mutant phenotype

Shown not to apply (1):
- CLC-D (chloride channel D): involved in, IMP PMID:17376158

Further genes annotated to more specific terms (1):
- TIL (temperature-induced lipocalin)
